# hsa-let-7d-3p

Organism: Homo sapiens
Source: Enrichr library miRTarBase 2017
Set type: experimentally supported targets of a microRNA
Resource: http://mirtarbase.mbc.nctu.edu.tw/

Genes (9):
- CAPN15 (calpain 15)
- CELF1 (CUGBP Elav-like family member 1)
- FAM20B (FAM20B glycosaminoglycan xylosylkinase)
- GTF3C4 (general transcription factor IIIC subunit 4)
- HOOK3 (hook microtubule tethering protein 3)
- LINC00598 (long independently transcribed non-coding RNA 598)
- PDE2A (phosphodiesterase 2A)
- QKI (QKI, KH domain containing RNA binding)
- SNRPD3 (small nuclear ribonucleoprotein D3 polypeptide)
